# potassium channel activity

Organism: Gallus gallus
Source: Gene Ontology annotations
Aspect: molecular function
Evidence codes: IBA biological aspect of ancestor; IDA direct assay; IEA electronic annotation; ISS sequence or structural similarity

Enables the energy-independent facilitated diffusion of a potassium ion through a transmembrane aqueous pore or channel.

Genes annotated directly (4):
- KCNU1 (potassium calcium-activated channel subfamily U member 1): enables, IBA; IEA
- TMEM175 (transmembrane protein 175): enables, IEA; ISS
- TMEM38B (transmembrane protein 38B): enables, IEA; IBA
- TMEM38A (transmembrane protein 38A): enables, IDA PMID:30770441; IEA; IBA

Genes annotated directly: enables, IEA (25):
KCNK4 ABCC8 KCNQ2 KCNK15 TRPM5 KCNK18 KCNK12 KCNK16 KCNMB2 KCNQ1 KCNK7 KCNQ4 KCNK5 AQP1 KCNQ5 KCNK10 KCNK9 KCNJ1 KCNK13 P2RX7 KCNK3 KCNK17 KCNK2 KCNJ13 KCNQ3

Further genes annotated to more specific terms (77):
A0A8V0YJ84, A0A8V0ZVR1, A0A8V1A1B4, A0A8V1A2M7, CNGA2, CNGA3, GRIK1, GRIK3, GRIK4, HCN1, HCN2, HCN3, HCN4, KCNA1, KCNA10, KCNA2, KCNA3, KCNA4, KCNA6, KCNAB1, KCNAB2, KCNB1, KCNB2, KCNC1, KCNC2,
KCNC4, KCND2, KCND3, KCNE1, KCNE2, KCNE3, KCNE4, KCNE5, KCNF1, KCNG1, KCNG2, KCNG3, KCNG4, KCNH1, KCNH2, KCNH5, KCNH6, KCNH7, KCNH8, KCNIP2, KCNJ11, KCNJ12, KCNJ15, KCNJ16, KCNJ2,
KCNJ3, KCNJ4, KCNJ5, KCNJ6, KCNJ8, KCNMA1, KCNMB1, KCNMB4, KCNN1, KCNN2, KCNN3, KCNS1, KCNS2, KCNS3, KCNT1, KCNT2, KCNV1, KCNV2, LOC107055327, LOC428244, LOC429785, LRRC26, LRRC52, LRRC55, PKD2L1,
SNAP25, TMEM43

Identifier: GO:0005267
Parent terms: is a monoatomic cation channel activity; is a potassium ion transmembrane transporter activity
Child terms with annotated genes: intracellular sodium-activated potassium channel activity (2); voltage-gated potassium channel activity (89); calcium-activated potassium channel activity (9); kainate selective glutamate receptor activity (3); potassium ion leak channel activity (14); chloride-activated potassium channel activity (1); mechanosensitive potassium channel activity (2)
